Term: Sandhoff disease
Species: Homo sapiens
Database: DISEASES (Jensen lab), knowledge channel; confidence from 1 to 5
Description: A GM2 gangliosidosis that is characterized by an accumulation of GM2 gangliosides, particularly in neurons, and that has material basis in mutation in the beta subunit of hexosaminidase (HEXB) on chromosome 5q13.
Identifier: DOID:3323
Synonyms: adult Sandhoff disease; beta-hexosaminidase-beta-subunit deficiencies; beta Hexosaminidase beta Subunit Deficiency; gangliosidosis G(M2), type II; Gangliosidosis, GM2, type II (Sandhoff or variant 0); GM2 Gangliosidosis, Type 2
Parent terms: is a GM2 gangliosidosis

Genes annotated directly (1):
- HEXB (hexosaminidase subunit beta): confidence 5, MedlinePlus
